Organism: Mus musculus
Source: MSigDB 2026.2.Mm, GO biological process

Members (475):
Aacs, Aadac, Abat, Abca1, Abcb11, Abcb1a, Abcb1b, Abcc1, Abcc2, Abcc8, Abcc9, Abcd3, Abcg2, Abcg5, Abhd10, Abl1, Acaa1a, Acaa1b, Acacb, Acer2, Acsl1, Actc1, Adam17, Add3, Adipoq,
Adipor2, Adora2a, Adra1a, Agpat2, Ahr, Ahrr, Aim2, Aip, Akap5, Akr1c12, Akr1c13, Akr1c20, Akr1c6, Alad, Alas1, Aldh1a1, Aldh2, Aldh3a1, Amelx, Ankrd1, Aox1, Aox2, Aox3, Aox4, Apobec1,
Arnt2, As3mt, Asic2, Ass1, Atg5, Atp1a1, Atp1a3, Atp4a, Atraid, Avp, Bak1, Bche, Bcl2, Bdnf, Becn1, Blm, Blmh, Bloc1s3, Bloc1s6, Bphl, Braf, C130074G19Rik, Cad, Calr, Car9,
Card9, Casp1, Casp3, Cat, Cbr1, Cbr1b, Ccl2, Ccl3, Ccl4, Ccnb1, Ccnd1, Cd38, Cd69, Cdk4, Cdkn2a, Cers1, Cftr, Chrna3, Chrna7, Cntnap2, Col1a1, Col6a1, Comt, Cps1, Cpt1a,
Creb1, Crh, Crhbp, Crkl, Crot, Cryz, Cst3, Ctnnb1, Cyba, Cybb, Cyp1a1, Cyp1a2, Cyp1b1, Cyp26a1, Cyp26b1, Cyp27b1, Cyp2a12, Cyp2a4, Cyp2a5, Cyp2ab1, Cyp2b10, Cyp2b13, Cyp2b19, Cyp2b23, Cyp2b9,
Cyp2c23, Cyp2c29, Cyp2c37, Cyp2c38, Cyp2c39, Cyp2c40, Cyp2c50, Cyp2c54, Cyp2c55, Cyp2c65, Cyp2c66, Cyp2c67, Cyp2c68, Cyp2c69, Cyp2c70, Cyp2d10, Cyp2d11, Cyp2d22, Cyp2d26, Cyp2d34, Cyp2d9, Cyp2e1, Cyp2f2, Cyp2j12, Cyp2j5,
Cyp2j6, Cyp2j7, Cyp2j8, Cyp2r1, Cyp2s1, Cyp2t4, Cyp2u1, Cyp2w1, Cyp3a11, Cyp3a16, Cyp3a41a, Cyp3a44, Cyp46a1, Cyp4b1, Cyp4f15, Defa2, Defa3, Dgcr2, Dmd, Dnmt1, Dnmt3a, Dpyd, Drd1, Drd2, Drd3,
Dusp6, E2f1, Edn1, Eef2, Ei24, Emx1, Emx2, Eno2, Ep300, Errfi1, Fabp1, Fabp3, Fam222a, Fancb, Fbn1, Fbp1, Fgf8, Fkrp, Fmo1, Fmo2, Fmo3, Fmo4, Fmo5, Fmo6, Fos,
Fosb, Fosl2, Foxo3, Fyn, Fzd1, Fzd3, Gabrb3, Gabrg3, Gas6, Gata3, Gata4, Gata6, Gclc, Gclm, Ggh, Gimap6, Gm15551, Gna12, Gnas, Gpld1, Gpr39, Gpr52, Gpx1, Grin1, Grin2a,
Grm2, Gsta1, Gsta2, Gsta3, Gsta4, Gsta5, Gstm1, Gstm2, Gstm3, Gstm4, Gstm5, Gstm7, Gsto1, Gsto2, Gstp1, Gstp2, Gstp3, Gstt1, Guk1, Hadh, Hadha, Hcn2, Hdac1, Hdac4, Hdac5,
Hmbs, Hmgcs2, Hnf4a, Hsd11b2, Hsp90aa1, Hspa8, Hspd1, Htr1b, Htr2a, Htr2b, Htr2c, Igf2, Igfbp2, Igkj1, Il10, Il1b, Itga2, Itgb3, Jun, Kcnc1, Kcne2, Kcnh2, Kcnj11, Kcnj8, Kcnk3,
Kcnq1, Kcnq2, Kcnq3, Kdr, Lck, Lcn2, Lct, Lingo2, Lipa, Lox, Lta, Lyst, Map1b, Mcm7, Mcpt1, Mdk, Mdm2, Mef2c, Mgst1, Mir7116, Mmp2, Mmp7, Mmp9, mt-Cytb, mt-Nd1,
Mthfr, Myc, Mylk, Myo6, N6amt1, Ncam1, Nceh1, Nckap1l, Nfatc2, Nfe2l2, Nfkbiz, Nkx3-1, Nkx6-1, Nos1, Nos2, Npas2, Npc1, Npff, Nppc, Nqo1, Nr1h4, Nr1i2, Ntrk1, Nudt15, Otc,
Oxct1, Oxsr1, P2rx7, Pam, Pax4, Pcna, Pde3a, Pde4a, Pde4b, Pdx1, Pemt, Pfas, Phb1, Pim1, Pms2, Pnp, Pnp2, Pon3, Por, Ppm1e, Ppm1f, Ppox, Ppp1r12a, Ppp1r14a, Ppp1r9b,
Prickle1, Prkaa1, Prkaa2, Prkcb, Prkce, Prkn, Prnp, Ptch1, Pth, Ptpn5, Ptprm, Rad51, Rad54b, Rad54l, Rasa1, Rb1, Rbbp9, Rbm22, Recql5, Ren1, Ret, Rhbdd3, Rhoa, Rnf149, Rogdi,
Rora, Rorc, Rph3al, Rpp21, Rptor, Ryr2, Scgb1a1, Scn11a, Scnn1b, Serpina7, Serpine1, Sfrp1, Sfrp2, Shank2, Slamf8, Slc10a4, Slc12a5, Slc18a2, Slc19a1, Slc1a1, Slc1a2, Slc1a3, Slc22a12, Slc26a5, Slc6a11,
Slc6a2, Slc6a3, Slc6a4, Slco1a1, Slco1a6, Slco1b2, Slitrk5, Smad1, Smn1, Smpd1, Smtnl1, Snca, Sod1, Sod2, Sox10, Srd5a1, Srd5a2, Srebf1, Srp68, Srr, Ss18, Sst, Star, Sufu, Sult1a1,
Sult1b1, Sult1c1, Sult2a1, Sult2a2, Sult2a3, Sult2a4, Sult2a5, Sult2a6, Sult2a7, Sult2a8, Tbxa2r, Tcf3, Tent4a, Terf1, Tfrc, Tgfb1, Tgfbr2, Tgif1, Tigar, Top1, Tpmt, Traf3ip2, Trp53, Trp53i13, Trpa1,
Tspo, Txnip, Ube2b, Uchl1, Ugt1a1, Ugt1a6a, Ugt1a6b, Ugt2a1, Ugt2a2, Ugt2a3, Ugt2b1, Ugt2b34, Umod, Upp2, Uqcrc2, Uqcrfs1, Uts2, Vav3, Vegfc, Vkorc1, Wnk4, Xbp1, Xpc, Xpo1, Ywhaz

Set: GOBP_RESPONSE_TO_XENOBIOTIC_STIMULUS
response to xenobiotic stimulus
Exact source: GO:0009410
